Organism: Homo sapiens
Source: Probes & Drugs

Targets (24):
- ABCB11 (ATP binding cassette subfamily B member 11): cellular pActivity 5.16
- AXL (AXL receptor tyrosine kinase): biochemical pActivity 6.37
- BRSK1 (BR serine/threonine kinase 1): biochemical pActivity 6.73
- BRSK2 (BR serine/threonine kinase 2): biochemical pActivity 7.05
- CAMK2A (calcium/calmodulin dependent protein kinase II alpha): biochemical pActivity 7.16
- CAMK2B (calcium/calmodulin dependent protein kinase II beta): biochemical pActivity 7.16
- CCNB1 (cyclin B1): biochemical pActivity 6.45
- CCNB2 (cyclin B2): biochemical pActivity 6.45
- CCNB3 (cyclin B3): biochemical pActivity 6.45
- CDK1 (cyclin dependent kinase 1): biochemical pActivity 6.45
- CDK5 (cyclin dependent kinase 5): biochemical pActivity 6.04
- CDK5R1 (cyclin dependent kinase 5 regulatory subunit 1): biochemical pActivity 6.04
- MAP3K5 (mitogen-activated protein kinase kinase kinase 5): biochemical pActivity 7.22
- MAPKAPK2 (MAPK activated protein kinase 2): inhibitor; biochemical pActivity 8.4; cellular pActivity 6.3
- MAPKAPK3 (MAPK activated protein kinase 3): biochemical pActivity 7.28; cellular pActivity 5.79
- MAPKAPK5 (MAPK activated protein kinase 5): biochemical pActivity 8.3; cellular pActivity 5.79
- MERTK (MER proto-oncogene, tyrosine kinase): biochemical pActivity 7.12
- MKNK1 (MAPK interacting serine/threonine kinase 1): biochemical pActivity 5.52
- MKNK2 (MAPK interacting serine/threonine kinase 2): biochemical pActivity 6.83
- PHKG2 (phosphorylase kinase catalytic subunit gamma 2): biochemical pActivity 6.28
- PIM1 (Pim-1 proto-oncogene, serine/threonine kinase): biochemical pActivity 7.06
- PRKAA1 (protein kinase AMP-activated catalytic subunit alpha 1): biochemical pActivity 6.93
- RIPK2 (receptor interacting serine/threonine kinase 2): biochemical pActivity 6.23
- STK17A (serine/threonine kinase 17a): biochemical pActivity 7.15

Compound: PF3644022
